# ubiquitin-protein transferase activity (GO:0004842)

Organism: Rattus norvegicus
Source: miEAA, GO Annotations indirect mature

microRNAs (8):
rno-miR-133a-3p, rno-miR-146a-5p, rno-miR-21-5p, rno-miR-23a-3p, rno-miR-503-5p, rno-miR-351-3p, rno-miR-27a-3p, rno-miR-199a-5p
